L-leucine:2-oxoglutarate transaminase activity
Rattus norvegicus, Gene Ontology annotations

Catalysis of the reaction:L-leucine + 2-oxoglutarate = 4-methyl-2-oxopentanoate + L-glutamate.

Identifier: GO:0052654
Synonyms: L-leucine aminotransferase activity; L-leucine-2-oxoglutarate transaminase activity
Parent terms: is a branched-chain-amino-acid:2-oxoglutarate transaminase activity
Aspect: molecular function
Evidence codes: EXP inferred from experiment; IBA biological aspect of ancestor; IDA direct assay; IEA electronic annotation; ISO sequence orthology

Genes annotated directly (2):
- Bcat1 (branched chain amino acid transaminase 1): enables, IDA PMID:8381418; IBA; IEA
- Bcat2 (branched chain amino acid transaminase 2): enables, IDA PMID:8381418; EXP PMID:9165094; IBA; IEA; 1 more
